# IAA18 (AT1G51950)

Organism: Arabidopsis thaliana
Source: AGRIS AtRegNet

Confirmed direct targets, activated (1):
CESA4
